Organism: Mus musculus
Source: MSigDB 2026.2.Mm, GO molecular function

Members (61):
- Kmt2d (lysine (K)-specific methyltransferase 2D)
- Dot1l (DOT1 like histone lysine methyltransferase)
- Suv39h1 (suppressor of variegation 3-9 1)
- Ash2l (ASH2 like histone lysine methyltransferase complex subunit)
- Eef1akmt4 (EEF1A lysine methyltransferase 4)
- Eef2kmt (eukaryotic elongation factor 2 lysine methyltransferase)
- Setd6 (SET domain containing 6)
- Kmt2c (lysine (K)-specific methyltransferase 2C)
- Setd1a (SET domain containing 1A)
- Ezh1 (enhancer of zeste 1 polycomb repressive complex 2 subunit)
- Kmt2a (lysine (K)-specific methyltransferase 2A)
- Setmar (SET domain without mariner transposase fusion)
- Wdr5 (WD repeat domain 5)
- Mettl22 (methyltransferase 22, Kin17 lysine)
- Smyd2 (SET and MYND domain containing 2)
- Smyd3 (SET and MYND domain containing 3)
- Setd5 (SET domain containing 5)
- Nsd1 (nuclear receptor-binding SET-domain protein 1)
- Setd7 (SET domain containing (lysine methyltransferase) 7)
- Ehmt2 (euchromatic histone lysine N-methyltransferase 2)
- Eef1akmt2 (EEF1A lysine methyltransferase 2)
- Mettl13 (methyltransferase 13, eEF1A lysine and N-terminal methyltransferase)
- Setd2 (SET domain containing 2)
- Eef1akmt3 (EEF1A lysine methyltransferase 3)
- Mettl21a (methyltransferase 21A, HSPA lysine)
- Nsd3 (nuclear receptor binding SET domain protein 3)
- Ehmt1 (euchromatic histone methyltransferase 1)
- Prdm2 (PR domain containing 2, with ZNF domain)
- Mecom (MDS1 and EVI1 complex locus)
- Smyd4 (SET and MYND domain containing 4)
- Etfbkmt (electron transfer flavoprotein beta subunit lysine methyltransferase)
- Camkmt (calmodulin-lysine N-methyltransferase)
- Kmt2b (lysine (K)-specific methyltransferase 2B)
- Jarid2 (jumonji and AT-rich interaction domain containing 2)
- Ash1l (ASH1 like histone lysine methyltransferase)
- Eef1akmt1 (EEF1A alpha lysine methyltransferase 1)
- Prdm9 (PR domain containing 9)
- Prdm16 (PR domain containing 16)
- Smyd5 (SET and MYND domain containing 5)
- Setbp1 (SET binding protein 1)
- Atpsckmt (ATP synthase C subunit lysine N-methyltransferase)
- Vcpkmt (valosin containing protein lysine (K) methyltransferase)
- Antkmt (adenine nucleotide translocase lysine methyltransferase)
- Smyd1 (SET and MYND domain containing 1)
- Kmt2e (lysine (K)-specific methyltransferase 2E)
- Prdm6 (PR domain containing 6)
- Kmt5b (lysine methyltransferase 5B)
- Setdb1 (SET domain, bifurcated 1)
- Nsd2 (nuclear receptor binding SET domain protein 2)
- Kmt5c (lysine methyltransferase 5C)
- Setd4 (SET domain containing 4)
- Setd3 (SET domain containing 3)
- Suv39h2 (suppressor of variegation 3-9 2)
- Setdb2 (SET domain, bifurcated 2)
- Kmt5a (lysine methyltransferase 5A)
- Trp53bp1 (transformation related protein 53 binding protein 1)
- Ezh2 (enhancer of zeste 2 polycomb repressive complex 2 subunit)
- Mettl21c (methyltransferase 21C, AARS1 lysine)
- Prdm8 (PR domain containing 8)
- N6amt1
- Setd1b (SET domain containing 1B)

Gene set: GOMF_PROTEIN_LYSINE_N_METHYLTRANSFERASE_ACTIVITY
protein-lysine N-methyltransferase activity
Exact source: GO:0016279
